G-quadruplex RNA binding
Canis lupus familiaris, Gene Ontology annotations

Binding to a G-quadruplex RNA structure, in which groups of four guanines adopt a flat, cyclic hydrogen-bonding arrangement known as a guanine tetrad.

Identifier: GO:0002151
Synonyms: G quadruplex binding; G quartet RNA binding
Parent terms: is a RNA binding
Aspect: molecular function
Evidence codes: IBA biological aspect of ancestor; IEA electronic annotation

Genes annotated directly (4):
- DHX36 (DEAH-box helicase 36): enables, IBA; IEA
- DHX30 (DExH-box helicase 30): enables, IBA; IEA
- MCRS1 (microspherule protein 1): enables, IEA
- AFF2 (ALF transcription elongation factor 2): enables, IEA
